Transcription factor: GATA5 (GATA binding protein 5)
Species: Homo sapiens
Database: ChEA3 tissue library, upper GI
Content: genes co-expressed with the factor in samples of this tissue

Co-expressed genes (300):
GATA6, FOXP4, CCKBR, TMEM238L, GJC2, AC104308.2, TEX29, AMHR2, ARL14, HMGCS2, RPL30P14, PPARG, SETP20, RP11-190G13.4, CARNS1, TXNP3, AP000619.5, RP11-681N23.1, HNRNPA1P21, RP4-700A9.1, RP4-633I8.3, RP11-115L11.1, RP11-277B15.1, ANXA10, LSR,
CYSTM1, C16orf89, RP11-429A20.2, TRIM50, TOX3, CDC42EP1, CLDN18, TRIM63, AURKC, RP11-1267H10.4, RP4-612C19.1, ATP4B, SULT1C2, AC234582.2, UNC5CL, RP11-416L21.1, SULT1E1, VSIG2, GATA4, CYP2S1, MYRF, HPDL, RPL21P38, RP11-278L15.6, EPCAM,
LGALS2, FKBP1B, MSH5, SLC25A5P1, GSTA1, MTCYBP16, COL27A1, VILL, FBP2, UGT2A3, STARD10, GALNT3, CACFD1, AGR2, CTSE, MUC6, SERPINA4, WDR6, SMIM24, KRT8P33, RORC, DHX34, ARMCX6, RNF5P1, LYZ,
KCNJ16, TRIM74, CTB-102L5.4, RPL21P40, CBLIF, TMEM92, FTLP5, ATP4A, ANKMY2, VSIG1, MRPL39, MAML1, GCG, C9orf152, GPRC5C, RPS6, SLC44A2, RP11-1099M24.8, LRRN4, AC018892.9, TBC1D3E, MED24, TBC1D3D, RP11-40A7.2, GCNT1,
FOXA1, TMBIM6, FCMR, CCKAR, B3GNT6, SLC29A2, TMEM38A, SLC17A9, CAPZA3, ELOVL4, SLC39A14, NOTUM, PRR15L, RUSF1, SPINK1, EEF2, CPSF7, FOXQ1, ARHGEF18, EEF1DP3, CRKL, PPP2R1B, ERGIC1, MFSD6L, CGN,
MTCO1P40, HID1, UGT2B15, JUN, HTR1B, SIK2, GANAB, HPN, LARGE2, SPDEF, MTHFS, SLC60A1, RP11-274B21.4, BX842568.2, ZNF77, ECT2, RIDA, TMEM123, SEL1L3, RGL3, MST1P2, AC009977.1, GLS2, PPP4C, MECOM,
MT-CO1, EEF1G, SLC4A4, ARR3, SF1, LRP5, LGR5, RBBP8NL, UNK, GTF2IP4, RPS7P8, RASSF7, GALNT6, LRRC31, RPL12P13, TSPAN15, AC234582.1, NHSL3, EPHB4, CAPN13, DDOST, PRRC2A, RPL29, SERINC4, MTND4P20,
HDAC1, RP11-958N24.2, DDC, RNF167, ATF3, RAP1GAP2, ERN2, FAR1, LASP1, LGALS3BP, HMX3, SRRM2, PRDM16, GPRC5B, KIF12, KRT8P21, ADGRA2, RPL12P17, TRPC4AP, BAIAP2L1, ITPR3, RPS12P23, ADRA2B, ACIN1, CHKA,
TRIM24, PRSS8, PLAGL2, ATP7B, RPS16P9, ZNF668, VWA5A, GUSB, OR6L2P, RP11-577H5.5, RFLNA, H2AC18, CTSH, TVP23C-CDRT4, FOXA2, ETV4, MSMB, FBXO43, SPR, RFT1, POC5, RP11-589F5.4, CNOT11, GAPDHP40, RPL7P58,
RP11-53I6.1, ALDH18A1, AGRN, GPT2, MMP15, SRC, KIF2C, PRR15, SND1, ESRRG, ZSCAN29, MLNR, HLA-K, RPL3P1, UQCRC2, TOP3B, SLC38A11, EEF1A1P29, LENG8, NEK4, AGPAT5, RP1-241P17.4, CTC-360G5.8, CBLN4, SRCAP,
RPL12P21, ATG13, DAPK1, CFL1P5, NDC80, CYP2W1, CHST13, F2RL1, PPM1H, RP11-112J1.1, TGIF2-RAB5IF, RAB41, IHH, MTND4P9, HACD3, SLC38A4, NR4A1, RPS2P5, TMA16P2, SPINDOC, GOLM1, KIF18A, HROB, CENPI, MTND4P12,
RP1-138B7.4, P2RY6, RP11-262D11.2, CANX, LDHAP5, RPSAP27, MYO1A, TRMT1, RP11-471B18.1, MT-ND5, SLC30A1, GALNT12, HNF1A, IARS2, PIP4K2C, RP11-427P5.2, MTND5P27, ATXN2L, UGT8, KAT2A, IFITM9P, ATN1, RPL32P31, FMOD, UBE2K
